# GOCC_INSULIN_RECEPTOR_COMPLEX

Organism: Mus musculus
Source: MSigDB 2026.2.Mm, GO cellular component

insulin receptor complex

Members (6):
- Insr (insulin receptor)
- Ins1 (insulin I)
- Ins2 (insulin II)
- Igf1r (insulin-like growth factor I receptor)
- Insrr (insulin receptor-related receptor)
- Irs1 (insulin receptor substrate 1)

Exact source: GO:0005899
